Pathway: Regulation of RAC1 activity
Species: Rattus norvegicus
Database: NCI-Nature Pathway Interaction Database, Enrichment Map gene sets
Note: members projected from human orthologs

Genes (31):
- Abi1 (abl-interactor 1)
- Abr (ABR activator of RhoGEF and GTPase)
- Arhgap1 (Rho GTPase activating protein 1)
- Arhgap17 (Rho GTPase activating protein 17)
- Arhgap9 (Rho GTPase activating protein 9)
- Arhgdia (Rho GDP dissociation inhibitor alpha)
- Arhgef2 (Rho/Rac guanine nucleotide exchange factor 2)
- Arhgef25 (Rho guanine nucleotide exchange factor 25)
- Arhgef6 (Rac/Cdc42 guanine nucleotide exchange factor 6)
- Arhgef7 (Rho guanine nucleotide exchange factor 7)
- Bcr (BCR activator of RhoGEF and GTPase)
- Def6 (DEF6 guanine nucleotide exchange factor)
- Dock2 (dedicator of cytokinesis 2)
- Dock6 (dedicator of cytokinesis 6)
- Elmo1 (engulfment and cell motility 1)
- Eps8 (EGFR pathway substrate 8, signaling adaptor)
- Kalrn (kalirin, RhoGEF kinase)
- Ngef (neuronal guanine nucleotide exchange factor)
- Prex1 (phosphatidylinositol-3,4,5-trisphosphate-dependent Rac exchange factor 1)
- Rac1 (Rac family small GTPase 1)
- Racgap1 (Rac GTPase-activating protein 1)
- Ralbp1 (ralA binding protein 1)
- Rap1gds1 (Rap1 GTPase-GDP dissociation stimulator 1)
- Rasgrf2 (RAS protein-specific guanine nucleotide-releasing factor 2)
- Sos1 (SOS Ras/Rac guanine nucleotide exchange factor 1)
- Spata13 (spermatogenesis associated 13)
- Tiam1 (TIAM Rac1 associated GEF 1)
- Trio (trio Rho guanine nucleotide exchange factor)
- Vav1 (vav guanine nucleotide exchange factor 1)
- Vav2 (vav guanine nucleotide exchange factor 2)
- Vav3 (vav guanine nucleotide exchange factor 3)
